Organism: Saccharomyces cerevisiae S288C
Source: Gene Ontology annotations
Aspect: molecular function
Evidence codes: IDA direct assay; IMP mutant phenotype

Genes annotated directly (1):
- CAK1: enables, IDA PMID:10373527; IMP PMID:10373527; IDA PMID:8752210; IMP PMID:8752210; 4 more

Further genes annotated to more specific terms (7):
CDC28, CTK1, KDX1, KIN28, PHO85, SGV1, SSN3

GO term: cyclin-dependent protein kinase activity
Cyclin-dependent catalysis of the phosphorylation of an amino acid residue in a protein, usually according to the reaction: a protein + ATP = a phosphoprotein + ADP.
Identifier: GO:0097472
Parent terms: is a protein kinase activity
Child terms with annotated genes: cyclin-dependent protein serine/threonine kinase activity (8)
